molybdopterin cofactor binding
Xenopus tropicalis, Gene Ontology annotations

Binding to a molybdopterin cofactor (Moco), essential for the catalytic activity of some enzymes, e.g. sulfite oxidase, xanthine dehydrogenase, and aldehyde oxidase. The cofactor consists of a mononuclear molybdenum (Mo-molybdopterin) or tungsten ion (W-molybdopterin) coordinated by one or two molybdopterin ligands.

Identifier: GO:0043546
Synonyms: Moco binding
Parent terms: is a binding
Aspect: molecular function
Evidence codes: IBA biological aspect of ancestor; IEA electronic annotation

Genes annotated directly (6):
- xdh (xanthine dehydrogenase): enables, IEA
- aox1 (aldehyde oxidase 1): enables, IEA
- mtarc1 (mitochondrial amidoxime reducing component 1): enables, IBA
- LOC100488668: enables, IBA
- aox3 (aldehyde oxidase 3): enables, IEA
- suox (sulfite oxidase): enables, IBA
